Organism: Homo sapiens
Source: DGIdb

Targets (4):
- ESR1 (estrogen receptor 1): DTC
- RACGAP1 (Rac GTPase activating protein 1): DTC
- TARDBP (TAR DNA binding protein): DTC
- NFE2L2 (NFE2 like bZIP transcription factor 2): DTC

Compound: 3-(PHENYLAMINO)PHENOL
